Organism: Homo sapiens
Source: Probes & Drugs

Targets (5):
- LMNA (lamin A/C): biochemical pActivity 6.7
- CAPN2 (calpain 2): biochemical pActivity 5.33
- ALDH1A1 (aldehyde dehydrogenase 1 family member A1): biochemical pActivity 5.0
- MAPK1 (mitogen-activated protein kinase 1): biochemical pActivity 4.6
- MAPT (microtubule associated protein tau): biochemical pActivity 4.85

Compound: PD232216
